TFAP4 (transcription factor AP-4)
Homo sapiens, ChEA3 tissue library, ovary

Content: genes co-expressed with the factor in samples of this tissue

Co-expressed genes (300):
ZC3H4, AP2A1, ZBTB7C, SEMA6C, WIPI2, SLX4, KIAA1614, CARD9, SMARCB1, SPSB3, CD248, THOC6, MRPL28, DNASE1, SEPTIN5, PDGFRB, PNCK, CDH5, PRND, BCR, DHRS12, CHRNG, CMTM5, GPRC5B, VWF,
ACTR1B, HSPB1, BEND3P3, GLIS2, CSAD, NPHP4, FBXL18, MOV10, RP11-327P2.7, DNAAF5, KCNC1, ZBTB12, C1QL4, CPXM1, CTD-2192J16.24, TNRC18, SLC35C1, CPNE1, FOXO3B, PTPRS, IFT140, LLGL1, OR2A4, TFDP2, MUTYH,
LTBP3, SCUBE2, EHMT1, ZNF774, CTD-2033D24.2, SYNE3, RP4-800G7.2, AC109486.1, RAX2, ATAD3C, FOXP4, ITFG2, ANAPC2, SLC13A4, HS3ST2, PLXNA3, SYS1-DBNDD2, CUL7, TIMM29, TECPR2, SLC8A2, VASN, RP11-697E2.12, TMPPE, LRRC56,
TSSK2, RRN3P3, WDR13, AC009336.19, SCAP, ANKRD11, INTS11, PCDHA7, SH3GL1P3, LRRC4B, CLUHP3, FAM131A, HNRNPMP1, TKFC, DROSHA, PCDHGA5, NLGN3, KCNC4, ZBED1P1, LRP5, TMEM132E, FOXD4, ZSCAN25, SCAMP4, CAND2,
INSRR, ARX, AC010412.1, AC022405.1, TSSC2, ADAMTS10, PCDH12, XAB2, PHF8, SCGB2B2, L3MBTL1, ZNF618, CD40, PCDH8, HDAC5, CENPVL3, RPS11P5, TMEM39B, TELO2, TRIL, GPR162, MYCBPAP, RPTOR, TMEM119, ALX4,
ACACB, RP11-496I2.7, DLL4, ZNF767P, RP1-161N10.1, ZNF648, CASKIN1, HPS6, PPP2R3B, NT5DC2, AMBRA1, APLN, TLE5, YPEL4, CEP164, TRIM45, BEST1, ARMC5, FZD2, PCNX3, RP11-436M15.1, PRELID1, FBXO46, CRPPA, SEMA3G,
SPPL2B, PHLDB1, TRAPPC5, NOTCH3, GPR20, BRICD5, SART1, FAM209A, CLCN7, RP11-606M12.1, PLXDC1, TSC2, CCDC78, FLCN, BCAM, MAP2K7, CDH23, SNAPC4, RP11-335E8.1, H3C12, ROR2, ST8SIA3, LA16C-431H6.6, MAG, POLR3D,
MAPK8IP3, CTD-2574D22.6, NNAT, KCND3, RP11-329J18.4, SSPOP, PLXNA2, AARS2, BMP2KL, OBSCN, CEP72, ZNF282, VWFP1, CHRNB1, SPIRE2, GOLGA2P6, FES, ZNF556, TSPOAP1, UNKL, RP11-216M21.1, NRXN2, LPO, CACNA1B, SLIT1,
RCN3, WASH5P, MIB2, WDR24, FOXD4L1, HIC1, RAB35, PTPN23, KDM4B, ATG101, USH1G, ADGRA2, STK11, ST8SIA2, OGFR, RP11-361M10.3, POLR2A, RPL5P7, COLEC12, MOB3C, AP1M1, BRD9, B4GALT7, ABHD8, RP11-20I23.1,
FMNL3, UVSSA, ZNF445, SLC39A6, SAP25, CEP295NL, NAGPA, ZNF710, TNK2, NAA60, PRKCD, TCF3, ZNF425, NPEPL1, FAXC, ARL10, LRPAP1, TSPAN9, PCDHA1, SNHG33, PAX2, E4F1, P2RY11, GRM1, NEURL4,
GRK1, B4GALNT4, CACNG5, KDM2A, DTX1, CHRNA7, LRRTM1, PYCR2, ZBTB45P1, CAPN15, SLC25A44, RBM10, MAGEE1, GASK1A, MEGF6, IGLL1, DMPK, INPP5K, DAPK2, GARS1P1, DOCK6, DAND5, NUMBL, VSTM2A, MTND1P10,
ATP1B2, LAIR1, IRF2BPL, ANGPTL2, SEPTIN7P2, AL023875.1, CTBP1, FAM163A, ZNF703, PCDHA2, FLRT1, CCDC157, CLK3, FAHD2CP, CARD11, FAM180B, HS6ST1P1, CHST12, EHMT2, CASP9, PREX1, VAX2, KLHL21, STAB1, TMEM151B
